# nucleobase transmembrane transporter activity

Organism: Dictyostelium discoideum
Source: Gene Ontology annotations
Aspect: molecular function
Evidence codes: IEA electronic annotation

Enables the transfer of a nucleobase, any nitrogenous base that is a constituent of a nucleoside, nucleotide, or nucleic acidfrom one side of a membrane to the other.

Genes annotated directly (1):
- DDB_G0277515 (xanthine/uracil permease family protein): enables, IEA

Further genes annotated to more specific terms (1):
- DDB_G0285299 (xanthine/uracil permease family protein)

Identifier: GO:0015205
Parent terms: is a transmembrane transporter activity
Child terms with annotated genes: pyrimidine nucleobase transmembrane transporter activity (2); nucleobase:monoatomic cation symporter activity (2)
